Gene list: NR4A3 human tf ARCHS4 coexpression
Species: Homo sapiens
Database: Enrichr library ARCHS4 TFs Coexp
Set type: genes whose expression correlates most with the named gene across public RNA-seq samples
Resource: http://amp.pharm.mssm.edu/archs4

Genes (299):
CCR7, FOSB, CCR5, NIPAL4, TNFAIP3, NFKBIE, IFIH1, IFNA8, PLEK, TRAF1, SLAMF7, ZNF331, CH507-42P11.8, IL18BP, IFNE, LCP2, ADA2, SLC9A1, PER1, MAN2B1, BHLHE40, HLA-DPB1, JUNB, ADPRH, ZC3H12A,
SH2B3, SNX9, IRF8, KLF9, IFNA21, IRAK2, IFNA14, GCH1, LCN1, CD83, DSE, BCL3, GPR132, IFNA6, C17orf107, ZNFX1, PLAUR, RGS1, OAS2, SOCS1, VSIG4, MAP3K8, TNIP3, STX11, NEURL3,
TIPARP, MS4A4A, FBXO10, GBP1, USP18, CCL3, IFNA1, SNAI1, SPSB1, EGR3, CD40, ARID5A, WDFY4, CCL22, ZFYVE26, CLCF1, IFNA5, GADD45B, KDM6B, MSANTD3, LAP3, RP11-470B22.1, CSF1, IL6, LONRF3,
RFTN1, BCL2A1, NEU4, TNIP1, SPHK1, SAMD9L, THBD, PHF2P2, PIK3AP1, TICAM1, TAMALIN, REL, MCOLN2, HLA-DPA1, PRH2, ICAM1, PLA2G7, DHX58, CFLAR, RP11-12A2.1, IL15RA, SEMA3G, TNFSF9, SOD2, SLC15A3,
CD86, IFNB1, IFNA16, MMP19, CD274, DENND5A, ZFP36, IFNA2, SMR3B, JOSD1, FOLR2, ABCC1, ATP10A, NR4A2, FNIP2, RAPGEF1, PIK3R5, IFNA10, LGALS9, ZNF267, CLEC4F, AMPD3, SLC16A6, HLA-DRB3, RELT,
ICOSLG, PIM3, TNFAIP8, ATP13A3, ANO1, SLC2A6, TNFAIP2, NFKB2, IRF7, PPIF, SOCS3, SIRPA, ABTB2, NFKBID, CXCL3, SLC25A25, KMO, PRB4, IFNA4, IFIT3, DRAM1, PAX9, KLF4, RNF19B, MX1,
IL1A, IFIT2, OTUD1, HBEGF, ETS2, CST5, MS4A7, ROS1, CXCL8, MX2, IFNA17, SIGLEC1, OASL, EGR2, SAMSN1, MSR1, LILRB4, RSAD2, AC013444.1, CTSZ, OCSTAMP, CCR1, EMILIN2, CDKN1A, FURIN,
RAB20, MCL1, RASSF5, CXCL16, METRNL, HTN3, LIPN, NRROS, HCAR2, CH507-9B2.1, PSAP, IL23A, FOSL2, SRC, HTN1, PDE4B, IFNA22P, PTGS2, CEBPB, STATH, PLK3, CREM, GPR183, IFNA13, TNFSF15,
CD68, FLVCR2, DUSP5, DOT1L, PPP1R15B, NFKBIA, ISG20, HLA-DQA1, CCL24, GPAT3, RGCC, CSGALNACT2, KLF6, CCL3L3, GAL, LRRC37A15P, CXCL2, PRB2, RELB, ACOD1, IL1B, CD4, INSIG1, CRLF2, BTG2,
RAB7B, DUSP2, LACTB, IL1RN, TFEC, NLRP3, MSC, GPR84, IL10, NFKB1, CSRNP1, PTPRE, ITGAX, MAPKAPK2, ZFAT, HLA-DQB1, MYO9B, FPR3, IFNW1, IL10RA, PRH1, H6PD, ARHGAP10, IFNL1, PARP12,
NFKBIZ, SUSD6, RUNX3, EHD1, CA6, ARL5B, ARHGAP31, PFKFB3, MEF2D, CCRL2, AHR, GPR34, SGK1, ATF3, ETV3, NR4A1, EIF2AK3, HLX, ADORA2A, PDE4A, IRF5, C3AR1, IL4I1, RNF144B, GPR137B,
IER3, IL27, MPEG1, HLA-DRB1, IFNA7, TLR7, SMAD7, GNA13, ADRA2B, TNF, LAMP3, PTPN1, USP12, IL3RA, OLR1, NINJ1, CD80, FFAR3, HLA-DRB4, PRR4, N4BP1, EPOP, OSM, GAB2
